negative regulation of systemic arterial blood pressure (GO:0003085)
Homo sapiens, miEAA, GO Annotations indirect mature

microRNAs (96):
- hsa-miR-100-3p
- hsa-miR-100-5p
- hsa-miR-103a-2-5p
- hsa-miR-106b-5p
- hsa-miR-1225-3p
- hsa-miR-1233-3p
- hsa-miR-125b-1-3p
- hsa-miR-128-3p
- hsa-miR-129-5p
- hsa-miR-1304-3p
- hsa-miR-130a-3p
- hsa-miR-135a-5p
- hsa-miR-135b-5p
- hsa-miR-153-3p
- hsa-miR-17-5p
- hsa-miR-181a-5p
- hsa-miR-181b-5p
- hsa-miR-181c-5p
- hsa-miR-181d-5p
- hsa-miR-1827
- hsa-miR-192-5p
- hsa-miR-19a-3p
- hsa-miR-19b-3p
- hsa-miR-20a-5p
- hsa-miR-20b-5p
- hsa-miR-21-5p
- hsa-miR-215-5p
- hsa-miR-2276-5p
- hsa-miR-26b-5p
- hsa-miR-27a-3p
- hsa-miR-27b-3p
- hsa-miR-302b-5p
- hsa-miR-302c-3p
- hsa-miR-302d-5p
- hsa-miR-30c-5p
- hsa-miR-3120-5p
- hsa-miR-3183
- hsa-miR-32-5p
- hsa-miR-335-5p
- hsa-miR-3613-3p
- hsa-miR-3615
- hsa-miR-3657
- hsa-miR-3664-3p
- hsa-miR-371b-5p
- hsa-miR-373-5p
- hsa-miR-375-3p
- hsa-miR-4467
- hsa-miR-4474-5p
- hsa-miR-4485-3p
- hsa-miR-452-5p
- hsa-miR-4649-3p
- hsa-miR-4668-5p
- hsa-miR-4669
- hsa-miR-4676-3p
- hsa-miR-4693-5p
- hsa-miR-4716-5p
- hsa-miR-4722-5p
- hsa-miR-4723-3p
- hsa-miR-4730
- hsa-miR-4768-3p
- hsa-miR-4772-3p
- hsa-miR-490-5p
- hsa-miR-510-5p
- hsa-miR-512-5p
- hsa-miR-5197-3p
- hsa-miR-519d-3p
- hsa-miR-548c-3p
- hsa-miR-550b-3p
- hsa-miR-574-5p
- hsa-miR-593-3p
- hsa-miR-616-5p
- hsa-miR-642a-5p
- hsa-miR-6736-3p
- hsa-miR-6769b-3p
- hsa-miR-6770-3p
- hsa-miR-6778-3p
- hsa-miR-6787-3p
- hsa-miR-6800-3p
- hsa-miR-6807-5p
- hsa-miR-6817-3p
- hsa-miR-6818-3p
- hsa-miR-6840-3p
- hsa-miR-6873-3p
- hsa-miR-6888-3p
- hsa-miR-6890-3p
- hsa-miR-6892-3p
- hsa-miR-6895-3p
- hsa-miR-7-5p
- hsa-miR-7110-3p
- hsa-miR-7160-5p
- hsa-miR-873-5p
- hsa-miR-892c-3p
- hsa-miR-92a-3p
- hsa-miR-92b-3p
- hsa-miR-93-3p
- hsa-miR-93-5p
